Severe motor and intellectual disabilities-sensorineural deafness-dystonia syndrome
Homo sapiens, Orphanet rare diseases and associated genes

A rare, genetic, neurological disorder characterized by intrauterine growth retardation, failure to thrive, infantile onset of sensorineural deafness, severe global developmental delay or absent psychomotor development, paraplegia or quadriplegia with dystonia and pyramidal signs, microcephaly, ocular abnormalities (strabismus, optic atrophy), mildly dysmorphic features (deep-set eyes, prominent nasal bridge, micrognathia), seizures and abnormalities of brain morphology (hypomyelinating white matter changes, cerebral atrophy).

Identifier: ORPHA:369939
Parent terms: is a Multiple congenital anomalies/dysmorphic syndrome-intellectual disability; is a Rare syndromic genetic deafness; is a Rare disorder with dystonia and other neurologic or systemic manifestation; is a Genetic multiple congenital anomalies/dysmorphic syndrome-intellectual disability

Associated genes (1):
- BCAP31 (B cell receptor associated protein 31): disease-causing germline mutation(s) (loss of function), PMID:24011989
